# biological_process

Organism: Xenopus laevis
Source: Gene Ontology annotations
Aspect: biological process
Further genes annotated only to more specific terms: 11517
Evidence codes: ND no data

A biological process is the execution of a genetically-encoded biological module or program. It consists of all the steps required to achieve the specific biological objective of the module. A biological process is accomplished by a particular set of molecular functions carried out by specific gene products (or macromolecular complexes), often in a highly regulated manner and in a particular temporal sequence.

Genes annotated directly: involved in, ND (5):
- ndrg2.S (NDRG family member 2 S homeolog)
- lmo3.S (LIM domain only 3 S homeolog)
- ndrg3.S (NDRG family member 3 S homeolog)
- ndrg4.S (NDRG family member 4 S homeolog)
- ndrg4.L (NDRG family member 4 L homeolog)

Identifier: GO:0008150
Synonyms: biological process; physiological process
Child terms with annotated genes: immune system process (211); cellular process (8814); viral process (10); reproductive process (121); multicellular organismal process (1061); developmental process (1105); growth (27); locomotion (35); homeostatic process (156); pigmentation (5); biological process involved in interspecies interaction between organisms (93); rhythmic process (22); response to stimulus (2549); localization (1922); biological regulation (5136); detoxification (16)
